Organism: Homo sapiens
Source: Enrichr library DisGeNET
Set type: genes associated with a disease
Resource: https://www.disgenet.org

Genes (28):
- MIR205 (microRNA 205)
- SMAD4 (SMAD family member 4)
- CASP3 (caspase 3)
- SOX18 (SRY-box transcription factor 18)
- SLPI (secretory leukocyte peptidase inhibitor)
- FOXF1 (forkhead box F1)
- MARK2 (microtubule affinity regulating kinase 2)
- ACVRL1 (activin A receptor like type 1)
- PTPN14 (protein tyrosine phosphatase non-receptor type 14)
- BW17
- GDF2 (growth differentiation factor 2)
- EGFR (epidermal growth factor receptor)
- IL6 (interleukin 6)
- NAA10 (N-alpha-acetyltransferase 10, NatA catalytic subunit)
- ATM (ATM serine/threonine kinase)
- RASA1 (RAS p21 protein activator 1)
- TEK (TEK receptor tyrosine kinase)
- MIR27A (microRNA 27a)
- THBD (thrombomodulin)
- CASP9 (caspase 9)
- MRE11 (MRE11 double strand break repair nuclease)
- ENG (endoglin)
- BMPR2 (bone morphogenetic protein receptor type 2)
- BCL2L1 (BCL2 like 1)
- KRIT1 (KRIT1 ankyrin repeat containing)
- PIK3CA (phosphatidylinositol-4,5-bisphosphate 3-kinase catalytic subunit alpha)
- ANGPT2 (angiopoietin 2)
- VEGFA (vascular endothelial growth factor A)

Gene set: Hereditary hemorrhagic telangiectasia
